Set: PMC4926062 F4
Species: Homo sapiens
Database: Enrichr library PFOCR Pathways 2023
Study: PMC4926062
Set type: genes read from a pathway figure of a published paper
Resource: https://pfocr.wikipathways.org/

Genes (12):
- BAD (BCL2 associated agonist of cell death)
- BCL2 (BCL2 apoptosis regulator)
- CCND1 (cyclin D1)
- CYP2E1 (cytochrome P450 family 2 subfamily E member 1)
- EGF (epidermal growth factor)
- GRB2 (growth factor receptor bound protein 2)
- HBEGF (heparin binding EGF like growth factor)
- MMP9 (matrix metallopeptidase 9)
- RALBP1 (ralA binding protein 1)
- SMAD4 (SMAD family member 4)
- STAT3 (signal transducer and activator of transcription 3)
- TGFA (transforming growth factor alpha)
